Organism: Homo sapiens
Source: Alliance of Genome Resources disease annotations
Evidence codes: IAGP association of genotype and phenotype

Associated genes (1):
- CDSN (corneodesmosin): implicated, IAGP

Disease: peeling skin syndrome 1
A peeling skin syndrome that has material basis in homozygous mutation in the CDSN gene on chromosome 6p21.33.
Identifier: DOID:0070520
Synonyms: generalized inflammatory peeling skin syndrome; inflammatory peeling skin syndrome; peeling skin syndrome type B; PSS1
Parent terms: is a peeling skin syndrome
